# positive regulation of dna biosynthetic process

Organism: Homo sapiens
Source: Harmonizome dataset GO Biological Process Annotations 2015
Set type: biological process

Any process that activates or increases the frequency, rate or extent of DNA biosynthetic process. (Gene Ontology, GO_2000573)

Genes (18):
ACD, ARRB2, FGFR4, GREM1, GRHL2, HGF, KLF4, MYC, NOX4, PAK3, PARM1, PDGFB, PDGFRB, POT1, PRKD2, RGCC, SRC, WRAP53

Link: http://amigo.geneontology.org/amigo/term/GO:2000573
